Organism: Saccharomyces cerevisiae S288C
Source: Saccharomyces Genome Database phenotype annotations

Genes whose perturbation gives this phenotype (1):
- SLT2 (mitogen-activated serine/threonine-protein kinase SLT2): null, classical genetics PMID:31867745

Phenotype: resistance to chemicals: decreased (ricinoleic acid)
Parent terms: is a resistance to chemicals: decreased
